Organism: Homo sapiens
Source: GeneSigDB
Tissue: Stem Cell
Study organism: Human
Platform: affy_U133A
Source paper: PMID 18310505, Table11

Genes (55):
A2M, ADH1B, AOC3, APOD, APOE, ASPN, BEX1, CCL2, CDH13, CEBPA, CES1, CHRDL1, COL11A1, COL13A1, COL21A1, COMP, CORIN, CRIP1, DPT, FABP4, FBLN1, FBXO9, FRZB, GDF15, GPR21,
HP, IBSP, IER3, IGF2, IL6, KRT18, LBP, LEP, LPL, MAFF, MMP13, NLGN4X, OLFML2A, OLFML2B, OLR1, PCK1, PDE1A, PLAC8, PRELP, PRKAR2B, PTGDS, RABGAP1, RARRES2, RBP4, S100A4,
SELENOP, SERPINF1, SLC7A5, SORBS1, TNFAIP6

Signature: StemCell_Matushansky08_69genes
Table 1. Gene Symbols and Titles (Only 69 genes that had an absolute value of at least 0.90 of the correlation coefficient were included in subsequent analysis)
